# LEF1 (human) (part 2 of 2)

Organism: Homo sapiens
Source: Enrichr library TRANSFAC and JASPAR PWMs
Set type: genes with a predicted binding motif of a transcription factor near the promoter
Resource: http://jaspar.genereg.net/html/DOWNLOAD/

Genes, continued:
MIDN, MIER1, MIER3, MINDY1, MINDY3, MINPP1, MIR1915HG, MIR646HG, MIS12, MITF, MKKS, MKLN1, MKRN1, MKS1, MLF2, MLLT10, MLLT3, MLN, MMAB, MMD, MMGT1, MMP1, MMP10, MMP14, MMP19,
MMP3, MMP7, MMP8, MMP9, MMUT, MNAT1, MNX1, MOB1B, MOB2, MOB3C, MOB4, MOBP, MOCS3, MORN3, MORN4, MOV10, MOV10L1, MOXD1, MPDZ, MPEG1, MPG, MPHOSPH8, MPO, MPPE1, MPPED1,
MPPED2, MPZL3, MR1, MRAP2, MRO, MROH2B, MROH7, MROH9, MRPL11, MRPL14, MRPL18, MRPL2, MRPL43, MRPL44, MRPL45, MRPL47, MRPL49, MRPL50, MRPL52, MRPS11, MRPS16, MRPS17, MRPS21, MRPS23, MRPS30,
MRPS31, MRTO4, MS4A14, MS4A15, MS4A3, MS4A6A, MS4A6E, MS4A8, MSANTD2, MSANTD3, MSH6, MSLN, MSMB, MSMP, MT1F, MT1M, MTA1, MTA3, MTAP, MTARC1, MTCP1, MTF2, MTFP1, MTHFD1, MTHFD2L,
MTHFSD, MTIF3, MTM1, MTMR9, MTNR1A, MTNR1B, MTOR, MTR, MTRES1, MTREX, MTRF1L, MTRNR2L8, MTUS1, MTX3, MUC17, MUC5B, MUCL1, MUL1, MUSK, MUSTN1, MVP, MX1, MX2, MXD3, MYADM,
MYB, MYBL2, MYCBP, MYCBP2, MYCN, MYCT1, MYEF2, MYF5, MYF6, MYG1, MYH1, MYH14, MYH15, MYH2, MYH6, MYH7B, MYH8, MYL1, MYL4, MYLK3, MYMK, MYO16, MYO18A, MYO19, MYO1C,
MYO1E, MYO1G, MYO5A, MYO9A, MYOG, MYOT, MYRF, MYSM1, N4BP2L1, NAA10, NAA15, NAA16, NAA20, NAA25, NAA38, NAALAD2, NAALADL1, NAALADL2, NADK2, NAE1, NAGK, NAGPA, NALF1, NANOG, NANOS3,
NAP1L2, NAPA, NAPG, NAT1, NAT8, NAV2, NAXD, NBPF1, NBPF11, NCAM1, NCAN, NCAPG, NCBP1, NCDN, NCEH1, NCF2, NCK2, NCKAP1L, NCLN, NCOA4, NCOA7, NDP, NDRG2, NDRG4, NDST4,
NDUFA5, NDUFA8, NDUFAF1, NDUFAF3, NDUFAF4, NDUFAF8, NDUFB4, NDUFB6, NDUFB8, NDUFC1, NDUFS1, NDUFS2, NDUFV1, NEBL, NECTIN2, NECTIN4, NEDD4L, NEDD8, NEDD8-MDP1, NEDD9, NEFH, NEIL3, NEK3, NEK4, NEK6,
NELFCD, NELFE, NEMP2, NENF, NEO1, NETO2, NEUROD1, NFAM1, NFATC2IP, NFATC4, NFE2, NFE2L2, NFIA, NFKBIL1, NFXL1, NFYA, NFYB, NGB, NGLY1, NHEJ1, NHERF1, NHS, NHSL1, NHSL3, NIBAN1,
NIBAN2, NINJ2, NIPAL2, NIPSNAP3A, NKAIN1, NKAIN3, NKAPL, NKIRAS2, NKX2-1, NKX2-3, NKX2-4, NKX6-1, NLGN4Y, NLK, NLN, NLRP10, NLRP2, NLRP4, NME6, NMI, NMNAT2, NMRAL1, NMT2, NNT, NOAZFP,
NOC4L, NOD1, NOD2, NODAL, NOL3, NOL4, NOL7, NOLC1, NOMO2, NOMO3, NOP53, NOP9, NOS1AP, NOSTRIN, NOX5, NPAS3, NPAS4, NPC1, NPC1L1, NPFFR2, NPIPB3, NPL, NPLOC4, NPM3, NPRL2,
NPY, NPY4R, NQO2, NR0B1, NR1H3, NR1H4, NR1I2, NR1I3, NR2C1, NR2F2, NRARP, NRCAM, NREP, NRG1, NRG2, NRG3, NRIP3, NRM, NRP2, NRSN1, NRXN1, NSFL1C, NSG1, NSMAF, NSMCE3,
NSMCE4A, NSRP1, NT5C2, NT5E, NTF3, NTM, NTMT2, NTN4, NTNG1, NTPCR, NTS, NTSR2, NUBP2, NUDCD1, NUDT15, NUDT4, NUDT6, NUDT8, NUDT9, NUF2, NUGGC, NUMB, NUP107, NUP133, NUP35,
NUP93, NXF1, NXF2, NXN, NYNRIN, OARD1, OAS1, OAZ3, OCIAD1, OCIAD2, OCRL, OCSTAMP, ODF2, ODF4, ODR4, ODZ3, OFD1, OGFOD3, OGG1, OGN, OLFM4, OLFML2B, OLFML3, OLIG1, OLR1,
OMD, OPA1, OPA3, OPHN1, OPN4, OPN5, OPRM1, OR10J1, OR10Q1, OR11A1, OR12D3, OR2B2, OR2C3, OR2H2, OR2L13, OR2S2, OR3A2, OR4F13P, OR4K1, OR51E2, OR51M1, OR51Q1, OR52B4, OR52D1, OR52L1,
OR52N5, OR56A1, OR56B1, OR5B12, OR9Q2, ORC6, ORMDL2, OS9, OSBP, OSBP2, OSBPL10, OSBPL1A, OSBPL6, OSMR, OSR2, OTC, OTOA, OTOGL, OTUD1, OTUD3, OTUD6B, OTX2, OVGP1, OXCT1, OXSR1,
P2RX7, P2RY12, P3H4, P4HA3, P4HB, PAAF1, PABIR3, PABPC1L2B, PABPC4, PABPN1, PACC1, PACSIN2, PACSIN3, PADI1, PADI4, PAFAH1B1, PAFAH1B2, PAIP2, PAIP2B, PAK1IP1, PAK3, PAK4, PALM, PALM2AKAP2, PALMD,
PAM, PAPOLG, PAQR3, PAQR5, PARD3, PARP12, PARP3, PARP6, PARP8, PARP9, PARVB, PARVG, PASK, PATE2, PATJ, PAX6, PAX7, PAX9, PAXBP1, PBOV1, PCBP1, PCBP3, PCBP4, PCCB, PCDH1,
PCDH18, PCDH19, PCDH7, PCDHA12, PCDHA4, PCDHA6, PCDHA9, PCDHAC2, PCDHB16, PCDHB5, PCDHGA8, PCDHGB7, PCGF5, PCMTD2, PCP2, PCP4, PCSK1, PCSK2, PCSK4, PCTP, PCYOX1, PCYT1B, PDC, PDE10A, PDE1A,
PDE1C, PDE2A, PDE3A, PDE4B, PDE4D, PDE4DIP, PDE5A, PDE6G, PDE6H, PDE7A, PDGFB, PDGFC, PDHA1, PDHA2, PDHX, PDIA4, PDLIM3, PDLIM4, PDP2, PDPK1, PDRG1, PDSS1, PDZK1, PEAK1, PEBP4,
PEG3, PELI1, PELO, PER2, PERP, PEX10, PEX11G, PEX13, PEX16, PEX26, PEX6, PFKFB2, PFKFB4, PFKM, PFN2, PGAM2, PGAP1, PGAP2, PGAP6, PGBD2, PGBD5, PGGT1B, PGM1, PGPEP1, PHACTR2,
PHACTR3, PHAF1, PHAX, PHETA2, PHEX, PHF10, PHF11, PHF14, PHF20L1, PHF23, PHF5A, PHF7, PHF8, PHGR1, PHKA1, PHKB, PHLDA1, PHLDA3, PHYHD1, PI3, PI4K2B, PI4KB, PIAS2, PICALM, PIGB,
PIGF, PIGG, PIGK, PIGV, PIH1D2, PIK3C2A, PIK3C2G, PIK3CG, PIK3R1, PIK3R5, PIKFYVE, PILRA, PILRB, PIM1, PIM2, PIMREG, PIP, PIP4K2B, PIP4K2C, PIP4P1, PIP5K1A, PIPOX, PIR, PITPNC1, PITPNM1,
PITX2, PKD1L1-AS1, PKD2L1, PKLR, PKP4, PLA2G12B, PLA2G2A, PLA2G3, PLA2G4A, PLA2G4D, PLA2R1, PLAAT3, PLAAT5, PLAC4, PLAC8, PLAC8L1, PLAT, PLAU, PLCB4, PLCD4, PLCE1, PLCG1, PLCH1, PLCL2, PLCXD3,
PLD3, PLD5, PLEC, PLEK, PLEKHA8, PLEKHB1, PLEKHG1, PLEKHG4, PLEKHG5, PLEKHG7, PLEKHM1, PLEKHM3, PLEKHS1, PLET1, PLIN1, PLLP, PLP1, PLPP1, PLPP7, PLPPR1, PLS1, PLSCR1, PLSCR3, PLXNA2, PLXNB1,
PMFBP1, PMP22, PNKD, PNLIP, PNLIPRP1, PNPLA3, PNPLA4, PNPLA6, PODXL, POF1B, POFUT3, POLD3, POLDIP2, POLG2, POLR1B, POLR1D, POLR1H, POLR3E, POMP, PON2, POP1, POSTN, POTEB, POTEC, POTEE,
POTEF, POU1F1, POU2AF1, POU2AF2, POU6F2, PPA1, PPARA, PPAT, PPCDC, PPDPF, PPDPFL, PPEF1, PPIAL4D, PPIAL4F, PPIAL4G, PPIE, PPIH, PPIL6, PPIP5K2, PPM1E, PPM1H, PPME1, PPOX, PPP1CA, PPP1R14B,
PPP1R18, PPP1R2, PPP1R21, PPP1R3A, PPP1R3D, PPP1R8, PPP1R9B, PPP2CB, PPP2R1A, PPP2R2B, PPP2R3C, PPP2R5C, PPP2R5E, PPP3CA, PPP3CB, PPP3R2, PPP5C, PPP6C, PPRC1, PRAF2, PRAMEF1, PRAMEF14, PRAMEF16, PRAMEF17, PRB1,
PRB2, PRB3, PRB4, PRDM1, PRDM10, PRDM13, PRDM15, PRDM2, PRDM4, PRDM5, PRDM6, PRDM7, PRDM8, PRDX3, PRELID2, PRELID3A, PREX2, PRG3, PRG4, PRICKLE1, PRICKLE3, PRIM2, PRKAA1, PRKAA2, PRKACB,
PRKAR1A, PRKAR2B, PRKCB, PRKCZ, PRKG1, PRKRIP1, PRL, PRM1, PRMT2, PROCA1, PRODH2, PROM1, PROM2, PRP4K, PRPF19, PRPF4, PRPF6, PRPF8, PRPS2, PRR15L, PRR29, PRR32, PRR4, PRR5, PRR5L,
PRR7, PRR9, PRRC2B, PRRG1, PRRT4, PRRX2, PRSS1, PRSS16, PRSS3, PRSS33, PRSS36, PRSS54, PRSS58, PRY2, PSAP, PSCA, PSG1, PSG11, PSG2, PSG6, PSG7, PSG8, PSMA1, PSMB11, PSMD14,
PSMD3, PSMD7, PSME1, PSME3IP1, PSMG1, PSMG4, PSPH, PTAFR, PTCHD3, PTER, PTGER3, PTGER4, PTGES, PTGR1, PTGS1, PTGS2, PTH, PTH1R, PTH2R, PTHLH, PTN, PTP4A1, PTP4A2, PTPDC1, PTPN12,
PTPN18, PTPN2, PTPN20, PTPN3, PTPN6, PTPRE, PTPRG, PTPRJ, PTPRK, PTPRZ1, PTRH1, PTTG1IP, PTX3, PUM2, PURG, PWWP3B, PXDC1, PXN, PXYLP1, PYCR3, PYGM, PYGO2, PYM1, PYROXD1, PYROXD2,
QDPR, QPCTL, QRICH1, QRSL1, QSER1, QTGAL, RAB11A, RAB11FIP1, RAB19, RAB20, RAB27A, RAB27B, RAB28, RAB33B, RAB34, RAB3A, RAB3B, RAB3GAP2, RAB3IP, RAB43, RAB4A, RAB5A, RAB5C, RAB8B, RABGAP1,
RABL2A, RABL2B, RABL3, RAD17, RAD52, RADIL, RADX, RAG1, RAI14, RALBP1, RALGAPA2, RALGPS2, RALYL, RANBP3, RANBP3L, RANGAP1, RAP1A, RAP1B, RAP1GAP, RAP2C, RAPH1, RARA, RARRES1, RARRES2, RARS1,
RARS2, RASAL2, RASGRF1, RASGRP2, RASGRP3, RASL11A, RASSF1, RASSF10, RASSF5, RASSF6, RASSF8, RB1, RBBP5, RBBP7, RBFOX3, RBL1, RBM11, RBM19, RBM23, RBM34, RBM38, RBM39, RBM41, RBM46, RBMXL2,
RBP1, RBP2, RBPJ, RCAN1, RCAN2, RCBTB1, RCC1, RCE1, RCOR2, RCSD1, RD3, RDH13, RDH14, RDM1, REEP5, REEP6, REG4, REPIN1, REPS1, RERE, RERG, RERGL, RESF1, RETNLB, RETREG1,
REV1, REXO1, REXO2, RFC1, RFC4, RFC5, RFFL, RFPL4B, RFT1, RFX4, RFXANK, RGL4, RGMA, RGPD2, RGPD5, RGPD8, RGS10, RGS13, RGS18, RGS19, RGS20, RGS3, RGS4, RGS5, RHBDF2,
RHOBTB2, RHOJ, RHOT1, RHOU, RIC1, RIDA, RIMKLB, RIMS2, RIN1, RIN2, RINL, RIOK1, RIPK2, RIPOR1, RIPPLY2, RIT2, RLF, RLIG1, RMDN2, RNASE1, RNASE12, RNASE13, RNASE4, RNASE9, RNASEH1,
RNF111, RNF112, RNF113B, RNF114, RNF115, RNF125, RNF128, RNF130, RNF139, RNF144B, RNF145, RNF146, RNF148, RNF183, RNF185, RNF186, RNF220, RNF25, RNF34, RNF38, RNF5, RNFT2, RNGTT, RNMT, ROBO1,
ROBO2, ROCK2, ROGDI, ROMO1, RORB, RPA2, RPF2, RPL14, RPL18A, RPL21, RPL23A, RPL26, RPL27, RPL27A, RPL28, RPL31, RPL34, RPL36A, RPP21, RPP30, RPRD2, RPS12, RPS15A, RPS19BP1, RPS23,
RPS27A, RPS28, RPS3A, RPS4X, RPS5, RPS6KA6, RPUSD1, RPUSD4, RREB1, RRP1, RRP9, RS1, RSPH4A, RSRC1, RTKN, RTL3, RTL5, RTL8C, RTN1, RTN2, RTN4IP1, RTP1, RTP3, RUBCN, RUBCNL,
RUNDC1, RUNX1T1, RUSC1-AS1, RUSC2, RUVBL2, RWDD4, RXFP1, RXFP2, RXFP3, S100A10, S100A13, S100PBP, SAA1, SACK1A, SACK1E, SACS, SAMD13, SAMD3, SAMD7, SARS1, SASH3, SAV1, SAXO5, SAXO6, SBDS,
SBK1, SC5D, SCAMP3, SCAPER, SCARB2, SCD, SCEL, SCFD2, SCGB1D1, SCGB2B2, SCGN, SCIN, SCLT1, SCLY, SCML1, SCML2, SCN11A, SCN2A, SCN3A, SCN4A, SCN4B, SCNM1, SCNN1G, SCOC, SCRN1,
SCRN2, SCUBE1, SDAD1, SDC1, SDCBP, SDCBP2, SDHAF4, SDHC, SDR39U1, SDR42E1, SDSL, SEC14L1, SEC22A, SEC22C, SEC23A, SEC23B, SEC24B, SEC24D, SEC31A, SEC31B, SEC63, SECTM1, SEL1L, SEL1L2, SELENOH,
SELENOI, SELENOK, SELENON, SELENOP, SELENOT, SEMA3A, SEMA3D, SEMA3E, SEMA4G, SEMA6D, SENP1, SENP7, SERF2, SERGEF, SERP1, SERP2, SERPINA11, SERPINA12, SERPINA5, SERPINA6, SERPINA9, SERPINB1, SERPINB11, SERPINB2, SERPINB5,
SERPINB7, SERPINB8, SERPINC1, SERPINE3, SERPING1, SESN2, SESN3, SESTD1, SETD9, SETMAR, SF3A3, SFPQ, SFT2D2, SFXN4, SGCB, SGCD, SGCE, SGCG, SGK1, SGK2, SGMS2, SGO1, SGO2, SGTA, SH2D2A,
SH2D4B, SH3BGRL3, SH3BP2, SH3BP5, SH3BP5L, SH3D19, SH3GL2, SH3GLB1, SH3RF2, SHBG, SHC1, SHC3, SHCBP1, SHISA2, SHISAL2B, SHMT2, SHOC1, SHQ1, SHROOM3, SHTN1, SI, SIDT1, SIGLEC11, SIGLEC12, SIGLECL1,
SIPA1L2, SIRPB2, SIRT1, SIRT3, SIRT6, SIX3, SKA3, SKAP1, SLA, SLA2, SLAMF8, SLC10A1, SLC10A2, SLC10A4, SLC10A7, SLC11A2, SLC12A3, SLC12A6, SLC12A8, SLC12A9, SLC13A2, SLC13A5, SLC14A1, SLC16A14, SLC16A3,
SLC16A5, SLC16A7, SLC17A1, SLC17A2, SLC17A3, SLC17A5, SLC17A8, SLC1A5, SLC1A7, SLC20A1, SLC22A11, SLC22A7, SLC23A3, SLC24A1, SLC24A4, SLC25A13, SLC25A22, SLC25A25, SLC25A27, SLC25A31, SLC25A36, SLC25A38, SLC25A41, SLC25A47, SLC25A5,
SLC25A6, SLC26A10P, SLC26A4, SLC26A6, SLC26A7, SLC27A2, SLC27A3, SLC29A1, SLC29A2, SLC29A3, SLC29A4, SLC2A12, SLC2A14, SLC2A4, SLC2A9, SLC30A5, SLC31A2, SLC34A3, SLC35A2, SLC35A3, SLC35A5, SLC35D1, SLC35E1, SLC35F1, SLC36A2,
SLC38A11, SLC38A2, SLC38A4, SLC38A5, SLC39A11, SLC39A12, SLC39A14, SLC39A6, SLC39A7, SLC39A8, SLC41A2, SLC43A3, SLC44A4, SLC44A5, SLC45A2, SLC45A4, SLC49A3, SLC4A10, SLC4A1AP, SLC4A3, SLC4A7, SLC4A8, SLC50A1, SLC51A, SLC5A1,
SLC5A12, SLC5A4, SLC5A6, SLC66A1LP, SLC6A14, SLC6A15, SLC6A2, SLC6A4, SLC7A1, SLC7A11, SLC7A3, SLC7A5, SLC7A7, SLC8A1, SLC8A3, SLC9A2, SLC9A4, SLC9A6, SLC9B1, SLC9D1, SLCO1A2, SLCO1B1, SLCO4C1, SLCO5A1, SLFN12,
SLIRP-OT1, SLITRK1, SLITRK2, SLITRK3, SLX1A, SLX1B, SLX4, SMAD2, SMAD3, SMAD4, SMAD7, SMAP2, SMARCA1, SMARCA5, SMARCAD1, SMARCD1, SMARCE1, SMC1B, SMCO1, SMCO3, SMCO4, SMIM11, SMIM19, SMIM21, SMIM43,
SMIM7, SMIM8, SMO, SMOC2, SMPX, SMR3A, SMR3B, SMTNL2, SMUG1, SMYD3, SNAI2, SNAP91, SNAPC1, SNF8, SNHG28, SNRNP27, SNTB1, SNTN, SNX1, SNX10, SNX13, SNX14, SNX19, SNX29, SNX30,
SNX5, SOCS4, SOFU1, SORBS1, SORCS1, SORL1, SORT1, SOWAHD, SOX13, SOX14, SOX2, SOX5, SOX8, SP5, SP8, SPACA3, SPACA5, SPAG11A, SPAG11B, SPAG6, SPAG9, SPANXB1, SPANXN3, SPATA19, SPATA25,
SPATA2L, SPATA31A1, SPATA31A3, SPATA31A5, SPATA31A6, SPATA31A7, SPATA31C1, SPATA31C2, SPATA31F1, SPATA31G1, SPATA31H1, SPATA4, SPATA7, SPATA9, SPCS1, SPDL1, SPDYA, SPDYE2, SPDYE2B, SPEF1, SPEM1, SPHK2, SPHKAP, SPINT2, SPINT3,
SPMIP2, SPMIP3, SPMIP5, SPN, SPNS1, SPOCK3, SPPL2C, SPRED3, SPRING1, SPRR1A, SPRR1B, SPRR2B, SPRR2D, SPRY1, SPRY3, SPTBN5, SQSTM1, SRA1, SRD5A1, SRPRB, SRPX2, SRSF1, SRSF11, SRSF5, SRSF6,
SRSF8, SSR2, SSUH2, SSX2IP, ST20, ST3GAL3, ST3GAL5, ST6GALNAC1, ST7, ST8SIA2, STARD8, STAT1, STAT3, STAT4, STBD1, STC2, STEAP1, STEAP2, STEAP3, STEEP1, STH, STIP1, STK17B, STK24, STK4,
STK40, STKLD1, STMN1, STMN2, STOML2, STON1-GTF2A1L, STOX1, STPG1, STPG2, STPG3, STPG4, STRA13, STRAP, STRIP2, STRN, STRN4, STX17, STX6, STX7, STXBP1, STXBP4, STXBP5L, SUCLA2, SUCLG2, SUCNR1,
SUFU, SULF1, SULT1A1, SUMF1, SUMF2, SUMO2, SUPT16H, SUPT6H, SUPV3L1, SURF1, SURF2, SUSD3, SUZ12, SV2B, SVEP1, SYCP2L, SYCP3, SYK, SYMPK, SYNE2, SYNE3, SYNGR3, SYNPO2, SYNPO2L, SYNPR,
SYT1, SYT3, SYT4, SYT9, SYTL2, SYTL4, SYTL5, SYVN1, SZT2, TACC1, TACC2, TACR3, TADA2A, TADA3, TAF12, TAF13, TAF5L, TAF6, TAF7, TAFA1, TAFA2, TAFA3, TAGLN, TAGLN2, TAL1,
TANC1, TAP2, TARP, TARS3, TAS2R1, TAS2R3, TASOR, TBC1D14, TBC1D19, TBC1D22B, TBC1D25, TBC1D4, TBC1D7, TBCA, TBCCD1, TBL1XR1, TBPL1, TBR1, TBX21, TBX22, TBX5, TBXAS1, TC2N, TCAF1, TCAF2,
TCEAL4, TCEAL6, TCEAL7, TCERG1, TCF19, TCF20, TCF21, TCF25, TCF3, TCF7L1, TCL1B, TCOF1, TCP1, TCTN3, TDP1, TDRD1, TDRD7, TEC, TEKT3, TENM1, TENT4B, TENT5B, TENT5D, TERB2, TERF2,
TERT, TES, TESPA1, TET2, TEX10, TEX101, TEX12, TEX14, TEX26, TEX35, TEX47, TEX55, TF, TFAP2B, TFDP2, TFE3, TFIP11, TFPI, TG, TGDS, TGFB2, TGFBR1, TGFBR3, TGIF1, TGIF2,
TGIF2-RAB5IF, TGIF2LX, TGIF2LY, TGM3, THADA, THAP1, THAP3, THAP8, THBS4, THEM6, THEMIS, THG1L, THOC2, THOC7, THOP1, THRAP3, THSD4, THTPA, THUMPD3, THYN1, TIAL1, TIE1, TIGD6, TIGIT, TIMCC,
TIMD4, TIMM10, TIMP4, TINAGL1, TIPARP, TJP2, TK2, TLCD3B, TLCD5, TLE3, TLK1, TLR10, TLR6, TLR7, TLR8, TLX1, TLX3, TM4SF1, TM4SF5, TMBIM4, TMC2, TMC5, TMCO4, TMCO5A, TMCO6,
TMED10, TMED3, TMED5, TMED6, TMEM101, TMEM119, TMEM126B, TMEM130, TMEM131L, TMEM132B, TMEM138, TMEM141, TMEM150A, TMEM150C, TMEM151A, TMEM158, TMEM168, TMEM17, TMEM176A, TMEM176B, TMEM178A, TMEM179B, TMEM18, TMEM184B, TMEM186,
TMEM196, TMEM198, TMEM200B, TMEM200C, TMEM205, TMEM212, TMEM215, TMEM216, TMEM230, TMEM235, TMEM253, TMEM256, TMEM268, TMEM33, TMEM41B, TMEM45A, TMEM45B, TMEM53, TMEM59, TMEM61, TMEM62, TMEM63C, TMEM67, TMEM71, TMEM74,
TMEM81, TMEM87A, TMEM97, TMEM98, TMIGD1, TMOD2, TMPO, TMPRSS11B, TMPRSS11D, TMPRSS5, TMPRSS7, TMSB15B, TMSB4X, TMSB4XP8, TMTC2, TMTC4, TMX2, TNFAIP3, TNFAIP6, TNFAIP8, TNFRSF10D, TNFRSF11B, TNFRSF19, TNFRSF21, TNFRSF8,
TNFSF14, TNFSF4, TNFSF8, TNFSF9, TNIK, TNNI1, TNNI3K, TNNT3, TNP1, TNPO2, TNPO3, TNS3, TOE1, TOM1L1, TOM1L2, TOMM20, TOMM22, TOMM40L, TOMM7, TOP1, TOP1MT, TOP3A, TOR2A, TP53BP1, TP53I11,
TP53INP1, TP53RK, TP53TG3, TP53TG5, TP73, TPBG, TPCN1, TPD52L1, TPGS1, TPGS2, TPH2, TPI1, TPK1, TPO, TPP1, TPRG1, TPRKB, TRABD2A, TRAF1, TRAF5, TRAIP, TRAK1, TRAM1L1, TRAPPC11, TRAPPC14,
TRAPPC2, TRAPPC3L, TRAPPC8, TRARG1, TRAT1, TREM1, TRIM14, TRIM17, TRIM29, TRIM31, TRIM32, TRIM34, TRIM35, TRIM40, TRIM42, TRIM49, TRIM49C, TRIM51, TRIM6, TRIM6-TRIM34, TRIM63, TRIM67, TRIM68, TRIM69, TRIM9,
TRIP11, TRMT11, TRMT1L, TRMT2B, TRMT61A, TRMT9B, TRMU, TRPC3, TRPC4, TRPM3, TRPM6, TRPM7, TRPS1, TRPV4, TRUB1, TSBP1, TSC22D3, TSEN15, TSGA10, TSGA13, TSHB, TSHZ2, TSLIG2, TSN, TSNAX,
TSPAN11, TSPAN12, TSPAN13, TSPAN19, TSPAN3, TSPAN8, TSPO2, TSPY2, TSPYL1, TSPYL4, TSSK2, TSTD1, TSTD2, TTC3, TTC33, TTC39A, TTC39B, TTF2, TTI1, TTLL12, TTLL6, TTLL7, TTLL9, TTPAL, TTYH3,
TUBA1C, TUBA3D, TUBA3E, TUBB, TUBB3, TUBG2, TULP1, TULP2, TUSC3, TUT1, TUT4, TUT7, TVP23B, TVP23C, TVP23C-CDRT4, TXNDC12, TXNDC15, TXNDC5, TXNIP, TXNRD1, TYMS, TYR, U2SURP, UBA52, UBE2A,
UBE2C, UBE2D1, UBE2E3, UBE2K, UBE2NL, UBE2Q1, UBE2Q2, UBE2R2, UBE2T, UBE2U, UBE2V2, UBE2W, UBE3A, UBE4A, UBE4B, UBL5, UBQLN3, UBR2, UBTD2, UBXN10, UBXN2B, UBXN4, UCHL1, UCK2, UCP2,
UFSP2, UGT1A10, UGT1A6, UGT1A8, UGT1A9, UGT2A3, UGT2B10, UGT2B4, UHRF1, UIMC1, ULK2, UMOD, UNC119, UNC45A, UNC45B, UNC5D, UNC80, UPF3A, UPF3B, UPK3B, UPP2, UQCC1, UQCRFS1, UQCRQ, UROC1,
UROD, USF1, USH1G, USHBP1, USP12, USP13, USP19, USP21, USP38, USP4, USP44, USP45, USP6NL, UTP15, UTP6, UTRN, UTS2, UTY, UVRAG, VAMP4, VAMP7, VANGL1, VAT1L, VCAN, VCP,
VCPKMT, VDAC3, VDR, VEGFD, VENTX, VEPH1, VIP, VIPR1, VMAC, VMO1, VN1R2, VNN1, VOPP1, VPS13B, VPS13C, VPS25, VPS26A, VPS26B, VPS29, VPS50, VPS53, VPS54, VSIG4, VSIG8, VSTM2A,
VSX1, VSX2, VWA1, VWA3A, VWCE, WAS, WASF1, WASF2, WASHC1, WASHC3, WASL, WDFY3, WDR11, WDR17, WDR31, WDR33, WDR35, WDR5B, WDR75, WDR83, WDR83OS, WDR88, WDR90, WEE2, WFDC12,
WFDC13, WFS1, WHR1, WIPF2, WIPI1, WLS, WNT16, WNT3, WNT8A, WNT8B, WRAP53, WRN, WT1, WWP2, XAB2, XAGE1A, XAGE1B, XCL1, XCL2, XCR1, XDH, XG, XIAP, XIRP1, XK,
XKR6, XKR7, XPNPEP2, XPO1, XPO5, XPO6, XRCC3, XRCC4, YARS2, YBX3, YDJC, YEATS4, YKT6, YLPM1, YOD1, YPEL2, YPEL3, YRDC, YTHDF1, YWHAH-AS1, YY1, YY1AP1, ZAN, ZAR1L, ZBED5,
ZBED8L, ZBTB17, ZBTB2, ZBTB20, ZBTB26, ZBTB33, ZBTB42, ZBTB49, ZBTB7A, ZBTB8A, ZC2HC1B, ZC3H11D, ZC3H12B, ZC3H15, ZC3H18, ZC3H8, ZC3HC1, ZC4H2, ZCCHC24, ZCCHC9, ZCRB1, ZCWPW2, ZDBF2, ZDHHC21, ZDHHC7,
ZDHHC9, ZEB2, ZFAND6, ZFC3H1, ZFHX2, ZFHX3, ZFHX4, ZFP2, ZFP30, ZFP57, ZFP69B, ZFR2, ZFY, ZFYVE1, ZFYVE26, ZFYVE9, ZG16, ZGRF1, ZIC1, ZIC4, ZIK1, ZKSCAN3, ZKSCAN7, ZMAT1, ZMYM2,
ZMYM5, ZMYND11, ZNF100, ZNF12, ZNF124, ZNF135, ZNF154, ZNF157, ZNF165, ZNF169, ZNF177, ZNF185, ZNF19, ZNF195, ZNF2, ZNF202, ZNF207, ZNF22, ZNF221, ZNF23, ZNF230, ZNF234, ZNF239, ZNF250, ZNF267,
ZNF280A, ZNF280B, ZNF281, ZNF282, ZNF285, ZNF286A, ZNF286B, ZNF287, ZNF292, ZNF3, ZNF300, ZNF311, ZNF319, ZNF324B, ZNF333, ZNF334, ZNF358, ZNF365, ZNF366, ZNF384, ZNF385A, ZNF391, ZNF397, ZNF41, ZNF415,
ZNF417, ZNF418, ZNF425, ZNF44, ZNF446, ZNF449, ZNF460, ZNF471, ZNF48, ZNF484, ZNF488, ZNF493, ZNF513, ZNF514, ZNF516, ZNF518B, ZNF519, ZNF529, ZNF532, ZNF549, ZNF551, ZNF558, ZNF559, ZNF559-ZNF177, ZNF561,
ZNF565, ZNF566, ZNF577, ZNF578, ZNF579, ZNF589, ZNF594, ZNF595, ZNF597, ZNF606, ZNF619, ZNF623, ZNF630, ZNF638, ZNF648, ZNF662, ZNF668, ZNF670, ZNF671, ZNF674, ZNF675, ZNF680, ZNF69, ZNF691, ZNF70,
ZNF700, ZNF703, ZNF704, ZNF705D, ZNF707, ZNF71, ZNF711, ZNF714, ZNF718, ZNF721, ZNF747, ZNF749, ZNF763, ZNF764, ZNF77, ZNF770, ZNF771, ZNF772, ZNF775, ZNF780A, ZNF782, ZNF784, ZNF785, ZNF792, ZNF799,
ZNF800, ZNF81, ZNF816, ZNF823, ZNF827, ZNF841, ZNF845, ZNF85, ZNF875, ZNF879, ZNF91, ZNF93, ZNF98, ZNG1A, ZNG1E, ZNRF1, ZPBP, ZPR1, ZRANB2, ZSCAN26, ZSCAN31, ZSCAN5A, ZSWIM2, ZW10, ZWILCH,
ZWINT, ZXDC
